T cell activation (III) (M7.4)
Homo sapiens, Blood transcription modules (Li and others, 2014)

Genes (14):
- ATP8B2 (ATPase phospholipid transporting 8B2)
- CAMK4 (calcium/calmodulin dependent protein kinase IV)
- CD96 (CD96 molecule)
- ETS1 (ETS proto-oncogene 1, transcription factor)
- GLYR1 /// SEPT6
- KLF12 (KLF transcription factor 12)
- LCK (LCK proto-oncogene, Src family tyrosine kinase)
- LEF1 (lymphoid enhancer binding factor 1)
- NELL2 (neural EGFL like 2)
- PRKCQ (protein kinase C theta)
- RASGRP1 (RAS guanyl releasing protein 1)
- RORA (RAR related orphan receptor A)
- THEMIS (thymocyte selection associated)
- ZMYND11 (zinc finger MYND-type containing 11)
